Gene list: RENAL FUNCTION-RELATED TRAITS (EGRFCREA)
Species: Homo sapiens
Database: Enrichr library GWAS Catalog 2025
Set type: genes mapped to variants associated with a trait
Resource: https://www.ebi.ac.uk/gwas

Genes (12):
SCAF8, UNCX, BCAS3, WDR72, HLA-C, DCDC1, MPPED2, UMOD, GRIK2, CNKSR3, RGS14, SHROOM3
